Organism: Homo sapiens
Source: Harmonizome dataset PANTHER Pathways
Set type: pathway
Association: protein-pathway associations from curated pathways
Measurement: association by literature curation

Genes (9):
PRKX, PRKAR2A, PRKAR2B, ADCY2, PRKACA, ADCY7, PRKACB, HRH2, PRKACG

Gene list: Histamine H2 receptor mediated signaling pathway
Link: http://www.pantherdb.org/pathway/pathDetail.do?clsAccession=P04386
